Organism: Xenopus tropicalis
Source: Gene Ontology annotations
Aspect: biological process
Evidence codes: IBA biological aspect of ancestor; ISS sequence or structural similarity

Genes annotated directly (3):
- dkc1 (dyskeratosis congenita 1, dyskerin): involved in, IBA
- nop10 (NOP10 ribonucleoprotein): involved in, IBA
- nhp2 (NHP2 ribonucleoprotein): acts upstream of or within, ISS | involved in, IBA

Further genes annotated to more specific terms (5):
rpusd1, rpusd2, tsr3, gar1, rpusd4

GO term: rRNA pseudouridine synthesis
The intramolecular conversion of uridine to pseudouridine in an rRNA molecule.
Identifier: GO:0031118
Parent terms: is a rRNA modification; is a pseudouridine synthesis
Child terms with annotated genes: snoRNA guided rRNA pseudouridine synthesis (1); enzyme-directed rRNA pseudouridine synthesis (4)
